positive regulation of determination of dorsal identity (GO:2000017)
Rattus norvegicus, miEAA, GO Annotations indirect mature

microRNAs (9):
rno-miR-382-5p rno-miR-290 rno-miR-350 rno-miR-130a-3p rno-miR-200a-3p rno-miR-30a-5p rno-miR-30e-5p rno-miR-30b-5p rno-miR-30c-5p
